microRNA set: immunoglobulin production
Species: Homo sapiens
Database: miEAA, miRPathDB GO Biological process mature

microRNAs (6):
hsa-miR-503-3p, hsa-miR-6070, hsa-miR-135a-5p, hsa-miR-155-5p, hsa-miR-223-3p, hsa-miR-187-3p
